# purine nucleotide biosynthetic process (GO:0006164)

Organism: Mus musculus
Source: miEAA, GO Annotations indirect mature

microRNAs (30):
mmu-miR-363-5p, mmu-miR-466f-3p, mmu-miR-704, mmu-miR-546, mmu-miR-511-5p, mmu-miR-124-3p, mmu-miR-24-3p, mmu-miR-1946a, mmu-miR-19b-3p, mmu-miR-1195, mmu-miR-5133, mmu-miR-876-5p, mmu-miR-3089-5p, mmu-miR-5114, mmu-miR-3473d, mmu-miR-532-5p, mmu-miR-9-5p, mmu-miR-709, mmu-let-7b-5p, mmu-miR-466i-3p, mmu-miR-362-3p, mmu-miR-674-5p, mmu-miR-362-5p, mmu-miR-665-3p, mmu-miR-3475-3p,
mmu-miR-467f, mmu-miR-1199-5p, mmu-miR-329-3p, mmu-miR-298-5p, mmu-miR-301b-3p
